Organism: Homo sapiens
Source: Human Phenotype Ontology gene annotations

Genes in whose patients this phenotype was looked for and not seen (1):
- MUSK: congenital myasthenic syndrome 9 (OMIM:616325, 0/2)

Phenotype: Anti-muscle-specific tyrosine kinase antibody
The presence of autoantibodies (immunoglobulins) in the serum that react against muscle specific kinase (anti-MuSK Ab).
Identifier: HP:0030210
Synonyms: Anti-MUSK antibodies; Muscle specific kinase antibody positivity
Parent terms: is a Autoimmune antibody positivity
